GO term: leukotriene A4 biosynthetic process
Species: Gallus gallus
Database: Gene Ontology annotations
Description: The chemical reactions and pathways resulting in the formation of leukotriene A4.
Identifier: GO:1901753
Synonyms: eoxin A4 biosynthesis; leukotriene A4 anabolism; leukotriene A4 biosynthesis; leukotriene A4 formation; leukotriene A4 synthesis; LTA4 biosynthesis
Parent terms: is a leukotriene biosynthetic process; is a long-chain fatty acid biosynthetic process; is a ether biosynthetic process; is a fatty acid derivative biosynthetic process; is a leukotriene A4 metabolic process
Aspect: biological process
Evidence codes: IEA electronic annotation

Genes annotated directly (1):
- ALOX5 (arachidonate 5-lipoxygenase): involved in, IEA
